Organism: Drosophila melanogaster
Source: FlyBase phenotype annotations (phenotypic class, or the anatomical structure affected)

Genes whose perturbation gives this phenotype (4):
- eIF4A (eukaryotic translation initiation factor 4A): eIF4A<162-18> PMID:8455559; eIF4A<162-7> PMID:8455559; eIF4A<162-8> PMID:8455559; 1 more
- eve (even skipped): eve<hs.PS> (heat sensitive) PMID:11245576; eve<1> PMID:11245576
- ftz (fushi tarazu): ftz<hs.PS> (heat sensitive) PMID:11245576; ftz<3-413.hs> PMID:1348571; ftz<3-413.hs> PMID:8852847; 3 more
- Ubx (Ultrabithorax): Ubx<Ia.hs> PMID:7498738; Ubx<IVa.hs> (embryonic stage, heat sensitive) PMID:2105847; Ubx<ΔSN.hs> (embryonic stage, heat sensitive) PMID:2105847; 3 more

Phenotype: parasegment 5
Embryonic metameric unit comprising the posterior compartment of thoracic segment 2 and the anterior compartment of thoracic segment 3.
Identifier: FBbt:00000143
Parent terms: is a parasegment
Child terms with annotated genes: metathoracic segment anterior compartment (1)
